Organism: Aspergillus nidulans FGSC A4
Source: Gene Ontology annotations
Aspect: cellular component
Evidence codes: IBA biological aspect of ancestor; IEA electronic annotation

Genes annotated directly (4):
- ANIA_01973 (v-SNARE protein VTI1): part of, IBA; IEA
- ANIA_05127: part of, IEA
- ANIA_06531 (protein vps45): part of, IEA
- ANIA_08488 (palmitoyltransferase YKT6): part of, IBA; IEA

Genes annotated directly: part of, IBA (11):
- tlgB (syntaxin-like protein tlgB)
- ANIA_02419
- ANIA_04551 (uncharacterized protein)
- ANIA_01229 (putative vesicle transport v-SNARE protein Gos1)
- ANIA_02169 (syntaxin family protein)
- ANIA_04416 (SNAP receptor PEP12)
- ANIA_09526 (t-SNARE syntaxin)
- ANIA_08769 (SNAP receptor SNC2)
- ANIA_06047
- ANIA_00571 (uncharacterized protein)
- ANIA_00650 (uncharacterized protein)

GO term: SNARE complex
A protein complex involved in membrane fusion; a stable ternary complex consisting of a four-helix bundle, usually formed from one R-SNARE and three Q-SNAREs with an ionic layer sandwiched between hydrophobic layers. One well-characterized example is the neuronal SNARE complex formed of synaptobrevin 2, syntaxin 1a, and SNAP-25.
Identifier: GO:0031201
Parent terms: is a membrane protein complex; part of cytoplasm
